Organism: Homo sapiens
Source: miEAA, miRTarBase mature

microRNAs (15):
hsa-let-7b-3p, hsa-miR-558, hsa-miR-4666a-3p, hsa-miR-802, hsa-miR-1-3p, hsa-miR-3129-3p, hsa-miR-98-3p, hsa-miR-5583-5p, hsa-miR-300, hsa-let-7f-1-3p, hsa-let-7a-3p, hsa-miR-338-5p, hsa-miR-335-5p, hsa-miR-7-5p, hsa-miR-381-3p

microRNA set: SLC35A5
